Organism: Candida albicans SC5314
Source: Gene Ontology annotations
Aspect: biological process
Evidence codes: IMP mutant phenotype; IPI physical interaction

Genes annotated directly (4):
- CYR1 (adenylate cyclase): acts upstream of or within, IPI with CGD:CAL0000183073 PMID:19943905
- QCR10: acts upstream of or within, IMP PMID:40586563
- FMP28: acts upstream of or within, IMP PMID:40586563
- RAS1 (Ras family GTPase): acts upstream of or within, IMP PMID:15673611

GO term: cAMP/PKA signal transduction
An intracellular signaling cassette that starts with production of cyclic AMP (cAMP) by adenylate cyclase (either transmembrane or soluble), which activates protein kinase A, and ends with activation of downstream effectors such as the transcription factor CREB that further transmit the signal within the cell.
Identifier: GO:0141156
Synonyms: cAMP/PKA signaling cassette
Parent terms: is a intracellular signaling cassette
